Meniere's disease
Danio rerio, Alliance of Genome Resources disease annotations

A vestibular disease characterized by vertigo, low-pitched tinnitus and hearing loss.

Identifier: DOID:9849
Synonyms: auditory vertigo; auditory vertigos; Aural Vertigo; Meniere's Syndrome; Meniere disease; Menieres Disease
Parent terms: is a endolymphatic hydrops
Evidence codes: IEA electronic annotation

Associated genes (20):
- aqp4 (aquaporin 4): implicated via orthology, IEA based on AQP4 (Hsa) | marker via orthology, IEA based on AQP4 (Hsa)
- hsp70.1 (heat shock cognate 70-kd protein, tandem duplicate 1): implicated via orthology, IEA based on HSPA1A (Hsa)
- hsp70.3 (heat shock cognate 70-kd protein, tandem duplicate 3): implicated via orthology, IEA based on HSPA1A (Hsa)
- hsp70l (heat shock cognate 70-kd protein, like): implicated via orthology, IEA based on HSPA1A (Hsa)
- hspa1b (heat shock protein family A (Hsp70) member 1B): implicated via orthology, IEA based on HSPA1A (Hsa)
- mhc1uba (major histocompatibility complex class I UBA): implicated via orthology, IEA based on HLA-B (Hsa)
- mhc1uma (major histocompatibility complex class I UMA): implicated via orthology, IEA based on HLA-B (Hsa)
- mhc1zba (major histocompatibility complex class I ZBA): implicated via orthology, IEA based on HLA-B (Hsa)
- mhc1zca (major histocompatibility complex class I ZCA): implicated via orthology, IEA based on HLA-B (Hsa)
- mhc1zda (major histocompatibility complex class I ZDA): implicated via orthology, IEA based on HLA-B (Hsa)
- mhc1zea (major histocompatibility complex class I ZEA): implicated via orthology, IEA based on HLA-B (Hsa)
- mhc1zfa (major histocompatibility complex class I ZFA): implicated via orthology, IEA based on HLA-B (Hsa)
- mhc1zja (major histocompatibility complex class I ZJA): implicated via orthology, IEA based on HLA-B (Hsa)
- mhc2d8.45b1 (major histocompatibility complex class II d8.45b1): implicated via orthology, IEA based on HLA-DRB1 (Hsa)
- mhc2dab (major histocompatibility complex class II DAB gene): implicated via orthology, IEA based on HLA-DRB1 (Hsa)
- mhc2dbb (major histocompatibility complex class II DBB gene): implicated via orthology, IEA based on HLA-DRB1 (Hsa)
- mhc2dcb (major histocompatibility complex class II DCB gene): implicated via orthology, IEA based on HLA-DRB1 (Hsa)
- mhc2dgb (major histocompatibility complex class II DGB gene): implicated via orthology, IEA based on HLA-DRB1 (Hsa)
- mthfr (methylenetetrahydrofolate reductase (NAD(P)H)): implicated via orthology, IEA based on MTHFR (Hsa)
- ptpn22 (protein tyrosine phosphatase non-receptor type 22): implicated via orthology, IEA based on PTPN22 (Hsa)
